A431 Cytosol C2 30609389
Homo sapiens, Enrichr library SubCell BarCode

Set type: proteins located in a subcellular compartment
Resource: http://www.subcellbarcode.org/

Genes (352):
CDC20, AFAP1L1, ITPKA, TGFBRAP1, EPS8L1, SOWAHB, MAP4K3, OCRL, SCEL, AMOT, NOL4L, OSBP2, VPS39, RGS12, IMPDH2, MITD1, COPS6, PPP2R5B, UNK, B9D1, SH2B1, ZFYVE21, EEIG1, FIRRM, FAAP100,
TJP3, MYH10, SKIL, PHLDB2, CEP170B, ITCH, RNF41, TNRC6C, STXBP2, SEC16A, NBEAL1, UNC13D, NIN, ATXN2, GOPC, CEP170, PTOV1, BCDIN3D, TIA1, PBX4, CNOT6, CCDC97, MYH14, FOXM1, ANKFY1,
SKAP2, POC5, SZRD1, RBBP7, FOXO1, DENND1B, NCKAP5L, EXOC6B, NHEJ1, NAV2, KPNA6, URI1, CUL3, LRRFIP2, MYL9, CSDE1, EPPK1, DUSP4, SAMD9L, DICER1, POTEF, SMURF1, KLHL2, PLCB3, DOCK5,
EPS15, CDC42BPB, TRPC4AP, IPO8, TCF19, TRAPPC2L, DGKD, NHERF1, DTX3, AAR2, SWSAP1, SHKBP1, CASP14, NUMBL, EIF3D, ZBTB26, DAP, FGD4, FRMD4A, ACTA1, CCNB1, POLM, ANKRD10, CCDC88C, GPBP1L1,
CCDC22, DEPDC5, RASSF3, DNAJA2, TRAPPC13, KMT2D, VPS26C, KIAA1191, PRKACB, ADD1, SACK1G, APLF, OPHN1, TBCEL, IFT38, PARD6B, MYPOP, RALGAPA2, STARD7, CENPE, CTF1, TTC21B, NCK2, DENND10, CCND3,
IPO7, CYP2R1, EIF3B, DCLRE1C, R3HDM2, CLIC2, STK36, TAF7, EPN1, ZNF655, HOMER2, ANKRD1, TRIOBP, RIBC1, CEP250, LRCH1, VCP, ANKRD50, MIEF2, NHSL1, DIP2B, CAMK2D, RASSF7, LIMK2, MACF1,
DLG4, SNX21, CDK2, BICD1, WDR5B, UBE2S, SNAPIN, SMG7, NRBF2, TRIM2, ARMH3, GRIP1, EIF3H, NARF, HOMER3, CEP135, ZBED8, GEN1, FAAP20, PIK3CA, SEC24D, SMAD3, GTSE1, CALCOCO2, C1orf216,
MAPKAPK5, FHIP2B, VPS16, AP1G2, XRN1, KLHL21, CASP9, KRT80, PAN2, PPFIBP2, COMMD4, AHR, PDXDC1, ERAP2, MEX3C, BAG6, ULK2, KLHL1, ESRP2, NPRL2, EIF4G2, STRIP1, WDR35, DCAF7, VPS18,
IQCC, NGLY1, TBC1D23, DAPK3, GBP3, CKAP5, CUL5, GPBP1, TANC2, FYCO1, IPO13, SRP68, LAD1, IRS2, OSGIN2, HABP2, NUDT9, SNX15, TPGS2, GTF3A, KAZN, BECN1, ZER1, SRGAP1, ZBTB47,
RALGPS1, IFT172, EIF4A2, MSRB3, MTMR10, R3HDM1, AKR7A2, BLOC1S3, EML3, DYNLL2, WASHC4, ARAP2, ANKRD26, RB1CC1, SPATA24, CCNI, STRN3, DUSP5, HDAC5, TRAPPC8, TCHP, PPM1J, IRF7, CNOT10, ISOC1,
FKBP15, TLN2, MSRA, CETN2, HSPA6, ABI1, IPPK, STRIP2, CPNE8, SIRAL2, PARP14, EXOC7, OBI1, UBR3, POLI, EHD3, GBP7, GOLGA3, WDTC1, ZFAND2B, DNAAF10, METAP1, USO1, ELK4, EVI5,
BTBD8, DNMBP, SHCBP1, DUSP10, MCRIP2, EHBP1L1, MTUS1, LZTR1, HYLS1, CLTA, PTP4A2, PLEKHM2, RAD51, CCDC89, HAGHL, RASA2, STYXL1, RO60, NCKAP1, MICALL1, VPS41, KCTD2, EIF3I, INPP5B, CNTRL,
APPL2, KPNA1, PPP1R37, CEP152, PYCR3, EIF3C, SAMD15, PLCG1, BLOC1S4, ARHGEF5, APC, TCAF2, VPS35L, BRIP1, CMTR2, CRTC3, GADD45B, IMPDH1, NKX3-1, SEC23B, SZT2, OTUD4, PLEKHA3, PAK4, DTWD1,
PAXX, FGFR2, ZFYVE16, MTMR1, WDR19, NPM2, PHLDB3, USP2, MORC4, AMOTL2, GIPC1, LHX1, TEX9, VPS26B, PPP1CB, DCAF11, SNTA1, MBNL2, CARM1, CDK3, EVC, EPHX2, DTX3L, KNSTRN, NPHP1,
PIK3R4, TMEM125
